Organism: Homo sapiens
Source: Harmonizome dataset Pathway Commons Protein-Protein Interactions
Set type: interacting protein
Association: protein-protein associations from low-throughput or high-throughput protein-protein interaction data
Measurement: association by data aggregation

Genes (61):
ABHD10, ANXA1, ASPH, BLOC1S5, CDC37, CDC45, CEP78, CHEK1, CLPB, COX11, CRNN, CTNND1, DIP2B, EMILIN3, EPDR1, EPPK1, GLG1, GPC4, GTF3C1, GTF3C3, HACD3, HADHA, HADHB, HLA-H, INA,
INSR, KEAP1, KRT4, KRT73, LAGE3, LLGL1, MARK2, MICU1, MICU2, MRPL38, MRPS9, NBR1, NDUFA5, NDUFS2, NEFM, NIPSNAP1, NIPSNAP2, NSUN4, OSBPL8, PARS2, PLEC, PRKCI, RAD54L2, SARS2, SAV1,
SQSTM1, STK3, STK4, TCEAL2, TMEM160, TMLHE, TMX1, TRMT61B, TWNK, VIM, YME1L1

Gene list: ENPP1
ectonucleotide pyrophosphatase/phosphodiesterase 1. This gene is a member of the ecto-nucleotide pyrophosphatase/phosphodiesterase (ENPP) family. The encoded protein is a type II transmembrane glycoprotein comprising two identical disulfide-bonded subunits. This protein has broad specificity and cleaves a variety of substrates, including phosphodiester bonds of nucleotides and nucleotide sugars and pyrophosphate bonds of nucleotides and nucleotide sugars. This protein may function to hydrolyze nucleoside 5' triphosphates to their corresponding monophosphates and may also hydrolyze diadenosine polyphosphates. Mutations in this gene have been associated with 'idiopathic' infantile arterial calcification, ossification of the posterior longitudinal ligament of the spine (OPLL), and insulin resistance. [provided by RefSeq, Jul 2008] (NCBI Entrez Gene Database, 5167)
Link: http://www.ncbi.nlm.nih.gov/gene/5167
